# PMC9036065-Table8.XLSX-SP42 Vs SP LP3 Up-Targets

Organism: Homo sapiens
Source: Enrichr library Rummagene signatures
Set type: gene sets mined from supplementary tables of open-access papers
Resource: https://rummagene.com/

Labelled up (46):
- ACAA2 (acetyl-CoA acyltransferase 2)
- ANXA9 (annexin A9)
- ARHGAP23 (Rho GTPase activating protein 23)
- ARHGEF19 (Rho guanine nucleotide exchange factor 19)
- ATG3 (autophagy related 3)
- BNIPL (BCL2 interacting protein like)
- BTLA (B and T lymphocyte associated)
- CCDC80 (coiled-coil domain containing 80)
- CDC42SE1 (CDC42 small effector 1)
- CERCAM (cerebral endothelial cell adhesion molecule)
- CERS2 (ceramide synthase 2)
- COQ4 (coenzyme Q4)
- CPLANE2 (ciliogenesis and planar polarity effector complex subunit 2)
- EFCAB3 (EF-hand calcium binding domain 3)
- EPHA2 (EPH receptor A2)
- FBXO42 (F-box protein 42)
- GABPB2 (GA binding protein transcription factor subunit beta 2)
- GLE1 (GLE1 RNA export mediator)
- GPR179 (G protein-coupled receptor 179)
- GPT (glutamic--pyruvic transaminase)
- LYSMD1 (LysM domain containing 1)
- MB (myoglobin)
- METTL2A (methyltransferase 2A, tRNA N3-cytidine)
- METTL2B (methyltransferase 2B, tRNA N3-cytidine)
- MINDY1 (MINDY lysine 48 deubiquitinase 1)
- MRPL45 (mitochondrial ribosomal protein L45)
- MYO5B (myosin VB)
- ODF2 (outer dense fiber of sperm tails 2)
- PIP5K1A (phosphatidylinositol-4-phosphate 5-kinase type 1 alpha)
- PPP1R16A (protein phosphatase 1 regulatory subunit 16A)
- PRUNE1 (prune exopolyphosphatase 1)
- RBFOX2 (RNA binding fox-1 homolog 2)
- SEMA6C (semaphorin 6C)
- SETDB1 (SET domain bifurcated histone lysine methyltransferase 1)
- SLC27A4 (solute carrier family 27 member 4)
- SLC35A5 (solute carrier family 35 member A5)
- SOCS7 (suppressor of cytokine signaling 7)
- SPTAN1 (spectrin alpha, non-erythrocytic 1)
- SRCIN1 (SRC kinase signaling inhibitor 1)
- SWI5 (SWI5 homologous recombination repair protein)
- TIPE2 (TNF alpha induced protein 8 like 2)
- TLK2 (tousled like kinase 2)
- TMOD4 (tropomodulin 4)
- TRUB2 (TruB pseudouridine synthase family member 2)
- URM1 (ubiquitin related modifier 1)
- VPS72 (vacuolar protein sorting 72 homolog)

Study: PMC9036065
